purine nucleotide catabolic process
Homo sapiens, Harmonizome dataset GO Biological Process Annotations 2025

The chemical reactions and pathways resulting in the breakdown of a purine nucleotide, a compound consisting of nucleoside (a purine base linked to a deoxyribose or ribose sugar) esterified with a phosphate group at either the 3' or 5'-hydroxyl group of the sugar. (Gene Ontology, GO_0006195)

Link: http://amigo.geneontology.org/amigo/term/GO:0006195
Set type: biological process
Association: gene-biological process associations from curated gene annotations
Measurement: association by literature curation

Genes (8):
- DNPH1 (2'-deoxynucleoside 5'-phosphate N-hydrolase 1)
- HINT1 (histidine triad nucleotide binding protein 1)
- NT5C1B-RDH14 (NT5C1B-RDH14 readthrough)
- NUDT12 (nudix hydrolase 12)
- NUDT13 (nudix hydrolase 13)
- NUDT15 (nudix hydrolase 15)
- NUDT17 (nudix hydrolase 17)
- SARM1 (sterile alpha and TIR motif containing 1)
